Disease: alcohol-induced mental disorder
Species: Drosophila melanogaster
Database: Alliance of Genome Resources disease annotations
Description: Disorders stemming from the misuse and abuse of alcohol.
Identifier: DOID:251
Synonyms: alcohol-induced disorder; alcohol-induced disorders
Parent terms: is a substance-induced psychosis; is a Alcohol-Induced Disorders, Nervous System
Child terms with annotated genes: fetal alcohol spectrum disorder (30); alcoholic psychosis (1)
Evidence codes: IEA electronic annotation

Associated genes (2):
- foxo (forkhead box, sub-group O): marker via orthology, IEA based on Foxo4 (Rno)
- Dop2R (Dopamine 2-like receptor): implicated via orthology, IEA based on DRD2 (Hsa)

Further genes annotated to more specific terms (30):
- G9a (G9a)
- InR (Insulin-like receptor)
- Rpt4 (Regulatory particle triple-A ATPase 4)
- Prosbeta6 (Proteasome beta6 subunit)
- Dh44-R2 (Diuretic hormone 44 receptor 2)
- S6kII (Ribosomal protein S6 kinase II)
- Rpt4R (Regulatory particle triple-A ATPase 4-related)
- HDAC4 (Histone deacetylase 4)
- Bhmt (Betaine-homocysteine S-methyltransferase)
- Pten (Phosphatase and tensin homolog)
- Ube3a (Ubiquitin protein ligase E3A)
- 5-HT2B (5-hydroxytryptamine (serotonin) receptor 2B)
- Rho1 (Rho1)
- Dmtn (Dementin)
- Indy (I'm not dead yet)
- HDAC1 (Histone deacetylase 1)
- Lcch3 (Ligand-gated chloride channel homolog 3)
- SerT (Serotonin transporter)
- Nmdar2 (NMDA receptor 2)
- CG10621 (uncharacterized protein)
- per (period)
- AstC-R2 (Allatostatin C receptor 2)
- CG43658 (uncharacterized protein)
- CG8916 (uncharacterized protein)
- Dh44-R1 (Diuretic hormone 44 receptor 1)
- mth (methuselah)
- sro (shroud)
- Sam-S (S-adenosylmethionine Synthetase)
- Ank (Ankyrin)
- aralar1 (aralar1)
